proline-tRNA ligase activity
Arabidopsis thaliana, Gene Ontology annotations

Catalysis of the reaction: ATP + L-proline + tRNA(Pro) = AMP + diphosphate + L-prolyl-tRNA(Pro).

Identifier: GO:0004827
Synonyms: prolyl-tRNA synthetase activity
Parent terms: is a aminoacyl-tRNA ligase activity
Aspect: molecular function
Evidence codes: IBA biological aspect of ancestor; IDA direct assay; IEA electronic annotation

Genes annotated directly (3):
- AT5G10880 (tRNA synthetase-related / tRNA ligase-like protein): enables, IEA
- AT3G62120 (Class II aaRS and biotin synthetases superfamily protein): enables, IDA PMID:27332880; IEA; IBA
- OVA6 (Class II aaRS and biotin synthetases superfamily protein): enables, IDA PMID:27332880; IEA; IBA
